Term: Gillespie syndrome
Species: Homo sapiens
Database: DISEASES (Jensen lab), knowledge channel; confidence from 1 to 5
Description: A syndrome characterized by iris hypoplasia, congenital hypotonia, cerebellar hypoplasia, variably cognitive impairment, and ataxia that has material basis in heterozygous, homozygous, or compound heterozygous mutation in the ITPR1 gene on chromosome 3p26.1.
Identifier: DOID:0111578
Synonyms: aniridia, cerebellar ataxia, and mental deficiency; aniridia, cerebellar ataxia, and mental retardation; aniridia-cerebellar ataxia-intellectual disability syndrome; aniridia, cerebellar ataxia, mental deficiency; GLSP; partial aniridia-cerebellar ataxia-mental retardation
Parent terms: is a autosomal genetic disease; is a cerebellar ataxia; is a intellectual disability; is a aniridia; is a syndrome

Genes annotated directly (1):
- ITPR1 (inositol 1,4,5-trisphosphate receptor type 1): confidence 5, MedlinePlus
